Organism: Saccharomyces cerevisiae S288C
Source: Saccharomyces Genome Database phenotype annotations

Genes whose perturbation gives this phenotype (2):
- IRA1 (GTPase-activating protein IRA1): unspecified, classical genetics, no glycogen accumulation throughout the entire growth cycle, including stationary phase PMID:4987630
- ARD1 (peptide alpha-N-acetyltransferase complex A subunit ARD1): null, classical genetics, nongrowing cultures on plates PMID:3907857

Phenotype: chemical compound accumulation: absent (glycogen)
Parent terms: is a chemical compound accumulation: absent
